Reptilian orthoreovirus: curated Gene Ontology annotations
Source: UniProt-GOA
Evidence codes: EXP inferred from experiment; IMP mutant phenotype

host cell plasma membrane (cellular component, GO:0020002)
- Q80FJ1 (Membrane fusion protein p14): located in, IMP PMID:15448165

lipid binding (molecular function, GO:0008289)
- Q80FJ1: enables, EXP PMID:15448165

phospholipid scramblase activity (molecular function, GO:0017128)
- Q80FJ1: enables, IMP PMID:15448165

fusion of virus membrane with host plasma membrane (biological process, GO:0019064)
- Q80FJ1: involved in, IMP PMID:15448165

plasma membrane phospholipid scrambling (biological process, GO:0017121)
- Q80FJ1: involved in, IMP PMID:15448165

syncytium formation by cell-cell fusion (biological process, GO:0000768)
- Q80FJ1: involved in, IMP PMID:15448165
